ETIDRONIC ACID
Homo sapiens, Harmonizome dataset DGIdb Drug Targets 2026

A 1,1-bis(phosphonic acid) that is (ethane-1,1-diyl)bis(phosphonic acid) having a hydroxy substituent at the 1-position. It inhibits the formation, growth, and dissolution of hydroxyapatite crystals by chemisorption to calcium phosphate surfaces. (Chemical Entities of Biological Interest Ontology, CHEBI_4907)

Link: https://dgidb.org/results?searchType=drug&searchTerms=ETIDRONIC ACID
Set type: drug
Association: protein-drug associations by data aggregation and curation
Measurement: association by data aggregation

Genes (15):
- PTPRS (protein tyrosine phosphatase receptor type S)
- COL1A1 (collagen type I alpha 1 chain)
- SMPD1 (sphingomyelin phosphodiesterase 1)
- IL11 (interleukin 11)
- PLA2G2A (phospholipase A2 group IIA)
- TAC1 (tachykinin precursor 1)
- BGLAP (bone gamma-carboxyglutamate protein)
- IL1B (interleukin 1 beta)
- FDPS (farnesyl diphosphate synthase)
- CYP2C9 (cytochrome P450 family 2 subfamily C member 9)
- CYP2C19 (cytochrome P450 family 2 subfamily C member 19)
- VDR (vitamin D receptor)
- CYP1A2 (cytochrome P450 family 1 subfamily A member 2)
- CYP2D6 (cytochrome P450 family 2 subfamily D member 6 (gene/pseudogene))
- CYP3A4 (cytochrome P450 family 3 subfamily A member 4)
